Organism: Homo sapiens
Source: Harmonizome dataset PFOCR Pathway Figure Associations 2024
Set type: pathway
Association: protein-pathway associations extracted from figures in published literature
Measurement: association by literature curation

Genes (13):
- IL1RN (interleukin 1 receptor antagonist)
- NLRP3 (NLR family pyrin domain containing 3)
- CLEC11A (C-type lectin domain containing 11A)
- IL11 (interleukin 11)
- WNT3A (Wnt family member 3A)
- TNF (tumor necrosis factor)
- IL10 (interleukin 10)
- BMP2 (bone morphogenetic protein 2)
- MSC (musculin)
- BGN (biglycan)
- NID1 (nidogen 1)
- HIF1A (hypoxia inducible factor 1 subunit alpha)
- PTH (parathyroid hormone)

Gene list: PMC10945329__F13
MSC-EV effect on bone regeneration (Pathway Figure Optical Character Recognition, )
Study: PMC10945329
Link: https://pfocr.wikipathways.org/figures/PMC10945329__F13.html
